# HNF4G (hepatocyte nuclear factor 4 gamma)

Organism: Homo sapiens
Source: ChEA3 tissue library, other lower GI
Content: genes co-expressed with the factor in samples of this tissue

Co-expressed genes (300):
ADGRG7, A1CF, GIPC2, GK, SI, CLRN3, LRRC19, PLD1, FABP2, TDP2, ACE2, OAT, SULT1B1, ANKS4B, AADAC, TM4SF20, CDH17, PLS1, LY75, SEMA6D, TINAG, NR1H4, GDA, CYP3A5, LRRC66,
SLC30A10, PBLD, AQP11, SLC17A4, CA13, TNIK, NPY6RP, CYP2C19, TSPAN8, EPCAM, ACOX1, PLA2G12B, ASAH2, SLC2A2, SLC5A12, B3GNT5, MTTP, HHLA2, MGAT4A, MEP1A, HSD17B11, RNF128, ELOVL7, CHPT1, ABHD6,
TNFRSF11A, SAR1B, GUCY2C, EMB, DEPDC7, ALDOB, MRO, POF1B, FOLH1, MXD1, SULT2A1, TEP1, LIPA, PTGER4, RAVER2, SMLR1, TMEM236, SLC46A3, FUCA1, CCDC68, UNC93A, NR3C2, PRKG2, PLCXD2, STX7,
MYO5B, RBP2, RP11-407N17.3, SOWAHA, LPGAT1, GNG12, DENND5B, GBP3, NCOA4, HTR4, NR5A2, VIL1, OTC, ADTRP, ABHD3, SELENOP, SOX6, CROT, EPB41L3, TLDC2, SLC5A1, DSC2, KBTBD11, APOB, CYP2C18,
LCT, ARL4A, VPS35, NDFIP2, ABCC2, ADGRG4, ATP8B1, TMCC3, SCP2, GOLIM4, TRIM10, ZZEF1, GCNT4, BNIP5, GCH1, PLAC8, CHP2, CTSS, GBA3, MTARC2, ENTPD5, PPARA, GMFBP1, MPP7, GPR160,
F13B, GLS, CRYBG1, MYO1A, PLEKHS1, NHSL1, CDS1, KB-1247B1.1, LGALS2, PPIP5K1, GSTA1, SDR16C5, HKDC1, RALGPS1, DDC, XK, TDRD7, ATP1A1, GCNT1, RBM47, BTNL8, ENPEP, HEPH, CEBPG, PFKFB2,
SUCLG2, STX3, ACKR4, TTC39B, SLC6A4, ABCG2, VPS13A, GCSAM, GPAT3, PALS1, TMPRSS2, IRF8, CXADR, GSDMB, TMEM45B, CORO2A, CCL15, C1orf115, ME2, SLC27A2, CYP3A4, EPB41L4B, SDHD, TSPAN3, ABCC13,
MYRFL, SLC26A3, NR1I2, STK17B, CMPK2, SLC15A1, ADAMDEC1, IDH3A, MOGAT2, NET1, AGMO, MAF, OIT3, TOM1L1, EPHX2, PCSK5, MUC13, SH3BGRL2, USH1C, CCNL1, CASP1, CRACD, SELENOI, PPP1CC, CLIC5,
MTMR11, CLCA1, GPD1, MB21D2, S100G, IFNLR1, PAG1, SSR1P1, CARMIL1, DNASE1L3, MIA2, B3GALT5, ATP1B1, SLC35D1, PAQR8, RAB11FIP1, LIMA1, ENTPD7, SLCO2B1, IYD, CYP4V2, SLC31A1, FABP1, TRIM14, SLC36A1,
MEP1B, F2RL1, NT5C3A, DNASE1, GFI1, SLC6A20, ATP8A1, ANO6, HEPACAM2, SLC7A9, CCNG1, LPIN2, AFG3L2, ANXA13, CHN2, MACC1, SOWAHB, PRELID2, MYO7B, BCL11B, SACK1B, SEC24A, RAD17P1, ARHGAP18, SLC6A19,
TRBV29OR9-2, DENND1B, FDX1, BCL2L14, UGT8, CAB39, PLEKHB2, LGALS4, LEAP2, NPNT, GATM, FCAMR, CASP3, BTNL3, RP11-1415C14.3, ERAP1, GSKIP, GOLGA4, LNX2, NAT2, SERPINB1, SLC25A20, ATP1B3, RNFT1P2, UNC5CL,
C5, PPARGC1B, ABCC6, ATL2, CDKN2B, REEP3, SUCLG1, BCL2L15, SPINK1, ERICH4, SYK, NTS, LY75-CD302, FLVCR1, LRRC8D, SLC35G1, GATA6, ALDH3A2, CASP10, NANOGP6, AGXT2, FARP2, ISX, UQCRC2, GALC
